hydroxypyruvate reductase [NAD(P)H] activity
Candida albicans SC5314, Gene Ontology annotations

Catalysis of the reaction: (R)-glycerate + NAD(P)+ = 3-hydroxypyruvate + NAD(P)H + H+.

Identifier: GO:0016618
Parent terms: is a oxidoreductase activity, acting on the CH-OH group of donors, NAD or NADP as acceptor
Aspect: molecular function
Evidence codes: IBA biological aspect of ancestor

Genes annotated directly: enables, IBA (5):
- CAALFM_C201630WA (uncharacterized protein)
- CAALFM_C208850CA (uncharacterized protein)
- CAALFM_C405390WA (glyoxylate reductase)
- GOR1 (glyoxylate reductase)
- IFM3 (Ifm3p)
